Transcription factor: JUND (JunD proto-oncogene, AP-1 transcription factor subunit)
Species: Homo sapiens
Database: ChEA3 tissue library, other lower GI
Content: genes co-expressed with the factor in samples of this tissue

Co-expressed genes (300):
JUNB, FOSB, NR4A1, ZFP36, LMNA, DUSP8, C11orf96, EGR1, KLF2, MIDN, KDM6B, ATF3, SEMA3B, CEBPD, HES4, RP11-96J15.1, RP11-761N21.2, PER1, DPT, SPEG, KLF4, PLXNB3, CSRNP1, BCL3, MAFK,
CCN1, KCNQ4, FBRSL1, AOC3, CH507-42P11.8, ABHD17A, PPP1R15A, LIMS2, IRF2BPL, DUSP1, JUN, BTG2, CTSG, ITIH5, NR4A3, RP11-434H6.2, MIB2, CDC42EP5, SLC8A2, H1-10, TNK2, EPN1, REXO1, ZC3H3, TPPP,
ASB2, METRNL, CEBPB, TMEM259, EFHD2, GNA11, URAD, MAS1L, FBRS, TPSAB1, MICALL2, AMN, HOXC8, VEGFD, FAM193B, DMPK, CST3, DPEP1, PNPLA2, MAP3K14, SLC38A10, RBPMS2, CAPN15, BRI3, HDC,
NKX2-3, TINAGL1, TRIP10, MMP23B, EHBP1L1, ZNF219, EGLN1P1, KCNH2, CCDC9B, OGFR, DGKZ, STK11, MYO1C, SMYD1, HOXC6, MAP3K11, GPR17, RTP5, AC234582.2, DNM1P28, MMP15, EGR2, AGPAT2, NPAS4, DUSP5,
PPP1R12C, SLC12A7, ITPKB, SDF4, SLC25A23, INF2, RTL3, ANKRD9, PRIMA1, TSPAN18, CPA3, BOC, PSD, CNGA3, SMTN, USF2, GRK2, CMIP, ACHE, GEM, ATOH1, SLC25A47P1, NFKB2, CMA1, HSPB8,
PCP4L1, SRF, MAP7D1, ITGA7, MYH11, TLE5, ULK3, CSNK1G2, MYL9, CIC, PKD1P1, TRIB1, PDLIM3, CEP170B, CSF1, PACS2, ACE, EGR3, PLIN4, FHL1, BAHCC1, AC255361.1, ZFP36L2, PDLIM7, RALGDS,
ZNF865, ZER1, PPP6R1, DNASE1, RP11-158I3.1, CNN1, PCSK7, MYO18A, LRCH4, IRF1, FOXF1, THRA, ACAP3, RP11-478C6.1, ANO9, MAPK3, SIPA1, EPS8L2, ERF, TNXB, AKAP17A, MRGPRD, TNFRSF14, DOT1L, NRARP,
NR4A2, GIPC3, GALR2, RARA, HDAC5, ABCD1, SYNPO, NAALADL1, NOP53, MKNK2, NTSR1, RAP1GAP, HMCN2, RP4-640E24.1, HELZ2, TP53INP2, RNPEPL1, ZNRF2P1, MAFF, ARHGEF18, PKD1, ADAMTS14, PGGHG, NR2F6, PLEC,
GET4, DVL1, GSDMD, CSRP1, MLXIP, GAK, SLC34A3, PDZD4, KIAA2013, NFATC1, TNRC18, MICAL3, PPP1R10, SCAF1, RHOB, ITPK1, ADCY5, TMUB1, FBXW5, FKBP8, VASP, AMDHD2, TPSB2, PRKD2, DGKQ,
FCGRT, TPM2, RAPGEF1, CAMK2G, VAMP2, LTBP3, DACT3, TMEM51, EEF1DP5, HMX1, TBC1D3K, FOS, UBA7, CSK, IL32, INTS1, ARHGDIA, CTDSP1, CAMK2N1, KMT2B, HTRA3, JPH2, SOD3, PI16, TLNRD1,
MARK2, JDP2, CORO7, RP4-669L17.8, RAB11FIP3, CLEC2L, GFRA3, PHGR1, TAGLN, TUBB2A, LRP10, MAP2K2, SHBG, CCDC69, KDM5D, ZBTB7A, NTM, TEAD3, AXIN1, GSK3A, ZSCAN18, INAVA, WNT9A, WNK2, MBD6,
CALM3, SPPL2B, RCAN1, CCN2, MMP28, ADCYAP1, BCAR1, MTA1, TMEM238, PIM1, MICALL1, MN1, BAG6, MMP23A, GIGYF1, MPST, RERE, MCF2L, IL4R, RGMA, RP11-64B16.2, FAM20C, SH3GL1, DGAT1, RNF44
